# MP:0001958 emphysema

Organism: Mus musculus
Source: Enrichr library MGI Mammalian Phenotype 2017
Set type: genes associated with a phenotype

Genes (30):
- Hmgn5 (high-mobility group nucleosome binding domain 5)
- Eln (elastin)
- Hoxa5 (homeobox A5)
- Lox (lysyl oxidase)
- Dbnl (drebrin-like)
- Lrp2 (low density lipoprotein receptor-related protein 2)
- Fbln5 (fibulin 5)
- Bloc1s6 (biogenesis of lysosomal organelles complex-1, subunit 6, pallidin)
- Hck (Hck proto-oncogene, Src family tyrosine kinase)
- Sftpc (surfactant associated protein C)
- Itgb6 (integrin beta 6)
- Hikeshi (heat shock protein nuclear import factor)
- Fut8 (fucosyltransferase 8)
- Adamts2 (ADAM metallopeptidase with thrombospondin type 1 motif 2)
- Wwtr1 (WW domain containing transcription regulator 1)
- Crhr1 (corticotropin releasing hormone receptor 1)
- Lipa (lipase A, lysosomal acid type)
- Csf2 (colony stimulating factor 2 (granulocyte-macrophage))
- Fbn1 (fibrillin 1)
- Flna (filamin, alpha)
- Rgn (regucalcin)
- Npas3 (neuronal PAS domain protein 3)
- Pdgfra (platelet derived growth factor receptor, alpha polypeptide)
- Kl (klotho)
- Adgrf5 (adhesion G protein-coupled receptor F5)
- Efemp2 (epidermal growth factor-containing fibulin-like extracellular matrix protein 2)
- Lyst (lysosomal trafficking regulator)
- Smpd3 (sphingomyelin phosphodiesterase 3, neutral)
- Sftpd (surfactant associated protein D)
- Ltbp4 (latent transforming growth factor beta binding protein 4)
